GO term: Gemini of Cajal bodies
Species: Gallus gallus
Database: Gene Ontology annotations
Description: Nuclear bodies frequently found near or associated with Cajal bodies (also called coiled bodies or CBs). Gemini of coiled bodies, or 'gems', are similar in size and shape to CBs, and often indistinguishable under the microscope. Unlike CBs, gems do not contain small nuclear ribonucleoproteins (snRNPs); they contain a protein called survivor of motor neurons (SMN) whose function relates to snRNP biogenesis. Gems are believed to assist CBs in snRNP biogenesis, and to play a role in the etiology of spinal muscular atrophy (SMA).
Identifier: GO:0097504
Synonyms: Gemini of coiled bodies; Gems
Parent terms: is a nuclear body
Aspect: cellular component
Evidence codes: IEA electronic annotation; ISS sequence or structural similarity

Genes annotated directly (1):
- HABP4 (hyaluronan binding protein 4): located in, IEA; ISS

Genes annotated directly: located in, IEA (4):
- GEMIN2 (gem nuclear organelle associated protein 2)
- NPAT (nuclear protein, coactivator of histone transcription)
- SMN (survival of motor neuron)
- ZPR1 (ZPR1 zinc finger)
